Organism: Homo sapiens
Source: Enrichr library lncHUB lncRNA Co-Expression
Set type: genes whose expression correlates most with the named gene across public RNA-seq samples
Resource: https://amp.pharm.mssm.edu/lnchub/

Genes (100):
CERS1 CDH11 FEZ1 IL17RD HEPACAM MAP4 FZD3 CNN3 DPYSL2 LPAR1 PCDH18 ZNF521 SLC1A3 SMOX TUBB2B ODAD2 FJX1 FAM187A NFIX RFX4 IGDCC4 IGSF10 CCDC88A PCYT1B DNAAF19
TGFB2 FAM181A DENND2A USP22 TEX47 SACS CRB2 GAP43 PSRC1 H2BC14 ZFPM2 PMP2 ENAH DTNA QKI FAT3 C1orf198 SCARA3 MLC1 DPYSL3 GDF1 CCN4 LRRC55 GNA12 BACE1
SPECC1 ZFHX4 DCHS2 MEOX2 MAP4K4 TENM4 MMP16 LLGL1 MPDZ SEPTIN7 KERA OR8B4 ADAMTS9 BEND6 TSHZ2 TAS2R31 ROR1 OR10D3 ATP1B2 CCDC144NL BOC TCF4 SMARCD3 NFIA ST7
FAT4 KIF1B ZNF532 GFAP CHST10 JAM2 NUMBL TGFB3 CCDC136 ZNF462 CACHD1 ZNF853 RGMA POU3F2 DOCK7 ANOS1 OR8B8 MEX3A EXTL2 NLGN4X GALNT15 ZNF286A WLS CTNND2 MTX3

Gene list: TGFB2-AS1
